SLC19A1
Homo sapiens, miEAA, miRTarBase mature

microRNAs (9):
hsa-miR-125b-5p, hsa-miR-16-5p, hsa-miR-3613-3p, hsa-miR-4422, hsa-miR-4668-5p, hsa-miR-484, hsa-miR-548e-5p, hsa-miR-607, hsa-miR-93-5p
